GO term: amyloid fibril formation
Species: Danio rerio
Database: Gene Ontology annotations
Description: The generation of amyloid fibrils, insoluble fibrous protein aggregates exhibiting beta sheet structure, from proteins.
Identifier: GO:1990000
Parent terms: is a protein metabolic process; is a supramolecular fiber organization
Aspect: biological process
Evidence codes: IDA direct assay

Genes annotated directly (1):
- pmela (premelanosome protein a): acts upstream of or within, IDA PMID:21148556
